# cardiolipin metabolic process

Organism: Sus scrofa
Source: Gene Ontology annotations
Aspect: biological process
Evidence codes: IEA electronic annotation

The chemical reactions and pathways involving cardiolipin, 1,3-bis(3-phosphatidyl)glycerol.

Genes annotated directly (1):
- PNPLA8 (patatin like phospholipase domain containing 8): involved in, IEA

Further genes annotated to more specific terms (6):
CRLS1, HADHA, PGS1, PLA2G6, PTPMT1, TAMM41

Identifier: GO:0032048
Synonyms: cardiolipin metabolism
Parent terms: is a phosphatidylglycerol metabolic process
Child terms with annotated genes: cardiolipin biosynthetic process (4); cardiolipin acyl-chain remodeling (2)
